Disease: Hepatic Form of Wilson Disease
Species: Homo sapiens
Database: DisGeNET, curated associations
UMLS: C1527352
Class: Disease or Syndrome

Associated genes (24):
- A2M (alpha-2-macroglobulin): score 0.30; CTD; 1 papers
- AHCY (adenosylhomocysteinase): score 0.30; CTD; 1 papers
- ANXA5 (annexin A5): score 0.30; CTD; 1 papers
- APOE (apolipoprotein E): score 0.30; CTD; 1 papers
- ASMT (acetylserotonin O-methyltransferase): score 0.30; CTD; 1 papers
- ATP7B (ATPase copper transporting beta): score 0.30; CTD; 51 papers
- BHMT (betaine--homocysteine S-methyltransferase): score 0.30; CTD; 1 papers
- CAMK2A (calcium/calmodulin dependent protein kinase II alpha): score 0.30; CTD; 1 papers
- CP (ceruloplasmin): score 0.30; CTD; 3 papers
- IL6 (interleukin 6): score 0.30; CTD; 1 papers
- CXCL8 (C-X-C motif chemokine ligand 8): score 0.30; CTD; 1 papers
- IL10 (interleukin 10): score 0.30; CTD; 1 papers
- LOX (lysyl oxidase): score 0.30; CTD; 1 papers
- LOXL2 (lysyl oxidase like 2): score 0.30; CTD; 1 papers
- NDUFB7 (NADH:ubiquinone oxidoreductase subunit B7): score 0.30; CTD; 1 papers
- PPP3CA (protein phosphatase 3 catalytic subunit alpha): score 0.30; CTD; 1 papers
- PPP3CB (protein phosphatase 3 catalytic subunit beta): score 0.30; CTD; 1 papers
- PRNP (prion protein (Kanno blood group)): score 0.30; CTD; 1 papers
- SNCA (synuclein alpha): score 0.30; CTD; 1 papers
- TIMP1 (TIMP metallopeptidase inhibitor 1): score 0.30; CTD; 1 papers
- TNF (tumor necrosis factor): score 0.30; CTD; 1 papers
- SDHAF2 (succinate dehydrogenase complex assembly factor 2): score 0.30; CTD; 1 papers
- ANKS1B (ankyrin repeat and sterile alpha motif domain containing 1B): score 0.30; CTD; 1 papers
- HAMP (hepcidin antimicrobial peptide): score 0.30; CTD; 1 papers
